Compound: Esculetin
Species: Homo sapiens
Database: DSigDB
Evidence: ChEMBL activity

Targets (3):
- GAA (alpha glucosidase): Potency 6309.6 nM
- HIF1A (hypoxia inducible factor 1 subunit alpha): Potency 10000.0 nM
- HSD17B10 (hydroxysteroid 17-beta dehydrogenase 10): Potency 12589.3 nM; Potency 25118.9 nM
